Organism: Danio rerio
Source: Gene Ontology annotations
Aspect: biological process
Evidence codes: IMP mutant phenotype

Genes annotated directly (1):
- ca2 (carbonic anhydrase 2): acts upstream of or within, IMP PMID:23565095

GO term: sodium ion import across plasma membrane
The directed movement of sodium ions from outside of a cell, across the plasma membrane and into the cytosol.
Identifier: GO:0098719
Synonyms: sodium import; sodium ion import into cell
Parent terms: is a sodium ion transmembrane transport; is a inorganic cation import across plasma membrane
